Kinase: MAPK6 (mitogen-activated protein kinase 6)
Species: Homo sapiens
Database: KEA3, Cheng.KSIN library
Content: kinase-substrate interactions compiled by Cheng and colleagues

Substrates (6):
DAZAP1, ORC1, NCOA3, RCC1, PDLIM5, IER3
